Fraser syndrome
Danio rerio, Alliance of Genome Resources disease annotations

A syndrome characterized by cryptophthalmos, syndactyly, ambiguous genitalia, laryngeal and genitourinary malformations, oral clefting, and mental retardation that has material basis in homozygous or compound heterozygous mutation in the FRAS1 gene on chromosome 4q21, the FREM2 gene on chromosome 13q13, or the GRIP1 gene on chromosome 12q14.

Identifier: DOID:0090001
Synonyms: cryptophthalmos-syndactyly syndrome; cryptophthalmos with other malformations
Parent terms: is a autosomal recessive disease; is a cryptophthalmia; is a syndactyly; is a syndrome; is a Urogenital Abnormalities; is a Multiple Abnormalities; is a Respiratory System Abnormalities
Child terms with annotated genes: Fraser syndrome 1 (1); Fraser syndrome 3 (1); Fraser syndrome 2 (3)
Evidence codes: IEA electronic annotation

Associated genes (6):
- fras1 (Fraser extracellular matrix complex subunit 1): implicated via orthology, IEA based on Fras1 (Mmu)
- frem1a (Fras1 related extracellular matrix 1a): implicated via orthology, IEA based on Frem1 (Mmu)
- frem2a (FRAS1 related extracellular matrix 2a): implicated via orthology, IEA based on Frem2 (Mmu)
- frem2b (FRAS1 related extracellular matrix 2b): implicated via orthology, IEA based on Frem2 (Mmu)
- frem3 (Fras1 related extracellular matrix 3): implicated via orthology, IEA based on Frem2 (Mmu)
- grip1 (glutamate receptor interacting protein 1): implicated via orthology, IEA based on Grip1 (Mmu)
